# prkca

Organism: Homo sapiens
Source: Harmonizome dataset GeneRIF Biological Term Annotations
Set type: biological term
Association: gene-biological term associations from literature-supported statements describing functions of genes
Measurement: association by literature curation

protein kinase C, alpha. Protein kinase C (PKC) is a family of serine- and threonine-specific protein kinases that can be activated by calcium and the second messenger diacylglycerol. PKC family members phosphorylate a wide variety of protein targets and are known to be involved in diverse cellular signaling pathways. PKC family members also serve as major receptors for phorbol esters, a class of tumor promoters. Each member of the PKC family has a specific expression profile and is believed to play a distinct role in cells. The protein encoded by this gene is one of the PKC family members. This kinase has been reported to play roles in many different cellular processes, such as cell adhesion, cell transformation, cell cycle checkpoint, and cell volume control. Knockout studies in mice suggest that this kinase may be a fundamental regulator of cardiac contractility and Ca(2+) handling in myocytes. [provided by RefSeq, Jul 2008] (NCBI Entrez Gene Database, 5578)

Genes (3):
PRKCA JUN ESR1
